excess pharyngeal cells
Caenorhabditis elegans, WormBase phenotype annotations

Animals contain an excess number of pharyngeal cells compared to control. In C. elegans, pharyngeal cells are derived from MS-blastomere. The overproduction of pharyngeal tissues is a result of other blastomeres adopting an MS-like fate.

Identifier: WBPhenotype:0001635
Parent terms: is a pharyngeal development variant; is a cell number increased; is a cell phenotype
Child terms with annotated genes: extra pharyngeal muscle cells (1)

Genes whose perturbation gives this phenotype (18):
- mom-5 (Protein mom-5): (allele) WBPaper00002870; (allele) WBPaper00002871
- oma-1 (CCCH-type zinc finger protein oma-1): (allele) WBPaper00005930
- fipp-1 (Pre-mRNA polyadenylation factor Fip1 domain-containing protein): (allele) WBPaper00046960
- apr-1 (Adenomatous polyposis coli protein;Adenomatous polyposis coli protein-related protein 1): (RNAi) WBPaper00002871
- lit-1 (Serine/threonine kinase NLK): (allele) WBPaper00002946; (allele) WB:WBVar00094680
- wrm-1 (Armadillo repeat-containing protein wrm-1): (RNAi) WBPaper00002871
- mom-4 (Mitogen-activated protein kinase kinase kinase mom-4): (allele) WBPaper00002870
- neg-1 (Negative Effect on Gut development): (allele) WBPaper00046960
- R06B9.7: (allele) WBPaper00002870
- kin-19 (Casein kinase I isoform alpha): (RNAi) WBPaper00003768
- mex-6 (Zinc finger protein mex-6): (RNAi) WBPaper00005160
- cdk-1 (Cyclin-dependent kinase 1): (allele) WBPaper00026975
- par-1 (Serine/threonine-protein kinase par-1): (allele) WBPaper00001032
- mom-1 (Protein-serine O-palmitoleoyltransferase porcupine): (allele) WBPaper00002870; (allele) WBPaper00002871
- mig-14 (Protein wntless homolog): (allele) WBPaper00002870
- mom-2 (Protein mom-2): (allele) WBPaper00002870; (allele) WBPaper00002871
- pie-1 (Pharynx and intestine in excess protein 1): (allele) WBPaper00001584
- mex-1 (C3H1-type domain-containing protein): (allele) WBPaper00001584
